Organism: Arabidopsis thaliana
Source: Gene Ontology annotations
Aspect: biological process
Evidence codes: IDA direct assay; IEA electronic annotation; IGI genetic interaction; IMP mutant phenotype

Genes annotated directly (8):
- XRN2 (exoribonuclease 2): acts upstream of or within, IMP PMID:17993620 | involved in, IMP PMID:17993620; IEA
- HESO1 (Nucleotidyltransferase family protein): involved in, IDA PMID:25928405
- AT2G45620 (Nucleotidyltransferase family protein): involved in, IDA PMID:25928405
- XRN3 (5'-3' exoribonuclease 3): acts upstream of or within, IMP PMID:17993620 | involved in, IEA
- SDN1 (small RNA degrading nuclease 1): acts upstream of or within, IDA PMID:18787168
- AT1G56310 (Polynucleotidyl transferase, ribonuclease H-like superfamily protein): acts upstream of or within, IGI with HESO1, HEN1 PMID:29941559
- XRN4 (exoribonuclease 4): acts upstream of or within, IMP PMID:17993620 | involved in, IEA
- SAL1 (SAL1 phosphatase-like protein): acts upstream of or within, IMP PMID:17993620

GO term: miRNA catabolic process
The chemical reactions and pathways resulting in the breakdown of miRNA, microRNA, a class of single-stranded RNA molecules of about 21-23 nucleotides in length, which regulates gene expression.
Identifier: GO:0010587
Synonyms: microRNA catabolic process
Parent terms: is a RNA catabolic process; is a miRNA metabolic process
